Gene list: double-stranded RNA binding (GO:0003725)
Species: Caenorhabditis elegans
Database: WormEnrichr library GO Molecular Function GeneRIF Predicted zscore
Set type: genes predicted for the term from their co-expression with genes already linked to it

Genes (200):
F57C9.4, K08F9.4, mcm-10, hrde-4, use-1, nop-1, ztf-8, bmk-1, him-17, mbtr-1, smc-6, B0001.5, tim-1, Y50D4A.1, tftc-3, R119.1, rcq-5, dsb-2, set-21, plk-1, duo-3, R144.10, spr-5, rpb-2, ctf-18,
F55A3.7, C28A5.1, mes-4, pold-1, smgl-2, secs-1, apc-2, fbxa-210, F52C6.3, teg-4, bltp-2, mcm-4, isw-1, sna-2, rod-1, set-24, polq-1, nfi-1, ddb-1, C16C8.16, capg-2, mtr-4, bath-2, hira-1, tnsl-1,
C16C8.21, msh-6, Y39B6A.43, npp-15, dom-3, cid-1, duo-1, fcd-2, rrf-1, C44E4.5, W06A11.4, bath-34, dut-1, cpsf-3, Y37H2A.18, C34C12.2, Y102A5C.35, sin-3, cdc-5L, rad-54.L2, mus-101, slfl-3, mre-11, mcm-6, C27F2.7,
gon-4, syf-3, Y110A7A.9, ruvb-1, hrpk-2, slx-1, apc-1, nasp-2, lex-1, lin-35, smrc-1, ythc-2, snpc-4, fbxa-206, fan-1, rcor-1, C30G12.6, sftb-1, klp-19, coh-3, nhr-249, Y105E8A.21, zen-4, Y119C1A.1, C08F8.3,
him-1, npp-21, spd-5, rad-50, rtel-1, gro-1, bath-7, K05C4.4, cdk-11.1, aap-1, cku-70, fbxa-118, gldr-2, cec-3, htp-3, mip-2, rif-1.1, gip-2, mtk-1, ints-7, T16G12.6, smg-3, scc-1, pir-2, C18H2.2,
zyg-9, D2005.4, ddx-19, T23E1.2, bath-14, prp-8, syp-6, spt-16, mes-3, T26A5.2, heri-1, F55A11.4, glh-3, set-5, madf-6, K06B9.4, rgr-1, toe-1, cep-1, rpa-1, citk-2, met-2, drp-1, icp-1, wapl-1,
msh-2, bath-11, btf-1, smc-5, rpc-1, athp-2, pash-1, npp-6, fbxa-203, bath-21, mog-1, mcm-3AP, rmh-1, trr-1, fbxa-95, efl-1, cec-6, cdk-1, hcf-1, brf-1, mcm-3, pcaf-1, ints-4, orc-4, bath-1,
nrde-1, Y57A10A.7, rrf-3, npp-10, Y34D9A.3, ints-8, spd-2, hsr-9, eri-1, dcr-1, aspm-1, R11D1.1, coh-4, parg-1, ints-2, tra-2, fbxa-107, pole-1, smc-4, ubr-5, mcm-7, drh-3, gei-6, exo-1, Y57A10A.4
